ZNF283 human tf ARCHS4 coexpression
Homo sapiens, Enrichr library ARCHS4 TFs Coexp

Set type: genes whose expression correlates most with the named gene across public RNA-seq samples
Resource: http://amp.pharm.mssm.edu/archs4

Genes (299):
AAMDC, ABCC9, AC004953.1, AC010886.2, AC012454.4, AC016712.1, AC025335.1, AC073065.3, AC074019.2, AC110926.4, AC111200.2, AC156455.2, ACBD7, ADAMTS4, AFG2A, AFMID, AGO3, AL354828.2, ANKRD62, AP006285.1, AP006285.2, AP1M1, AP4S1, APOOL, ARMC10,
AS3MT, ASB18, ATP1A4, BCAS4, BNIP3P28, BTBD7P1, BTBD9, C15orf40, C1orf167, C2CD3, C2orf81, C2orf92, C4orf36, C5AR2, CA5A, CATSPER2, CATSPERG, CCDC122, CCDC24, CCDC30, CCNB3P1, CDHR4, CEACAM22P, CENPK, CFAP74,
CFAP97D1, CHRNA7, CHST12, CHST6, CMB9-22P13.1, CMC2, CNKSR3, CRPPA, CRX, CTD-2245F17.3, CTD-2521M24.4, CTD-3105H18.14, CYSLTR1, DAPK2, DDX50P1, DHODH, DISP2, DOCK8-AS1, DPY19L1P1, DYDC1, EBPL, EFCAB11, F2RL3, FAAP24, FAM177A1,
FAM221A, FBXL18, FBXO27, FBXO48, FRMPD1, FTO, GABPB2, GEMIN6, GPR82, GRM6, GTF2IRD2, HAP1, HCAR1, HERC2P5, HERC2P8, HFE, HMGB1P39, HMGB1P8, HNRNPA1P54, IDO2, IHO1, ING5, IZUMO1, IZUMO2, KAT7,
KB-1980E6.2, KCNG4, KCNJ15, KCTD19, KIF6, KIR3DX1, KLHL33, KPNA5, L2HGDH, LASP1NB, LINC02210, LRMDA, LRRC36, LRRC57, LRTOMT, LYPD5, LYRM4, MAPKAPK5, MARVELD3, MAS1, MCF2L2, MED15P9, METTL21A, METTL2B, MGAT4C,
MGC2752, MORN3, MPLKIP, MPV17L, MRPS17P1, MTCO1P25, MTND4P30, MTO1, MYO3B, NAALADL2, NDUFV3, NEK5, NKAP, NMNAT1, NPFFR1, NSRP1, OLA1P2, OLAH, OPA3, OPHN1, OR13I1P, OR1AB1P, OR7E94P, ORAI2, ORC4,
ORC6, P2RX5-TAX1BP3, PAAF1, PCDH11Y, PCDHA4, PCDHA9, PCDHB1, PCDHB13, PCDHGA6, PDCD6IPP2, PDE4C, PDZD7, PEX26, PGBD4, PKD1L2, PLEKHD1, POLN, POLR1G, POLR2J3, POLR3K, PPP5D1P, PRR19, PSPN, PTGES3L, RASGRP3,
RILPL1, RIPPLY3, RNFT2, RP1-296G17.3, RP1-34L19.1, RP11-10G12.2, RP11-1348G14.1, RP11-153I24.5, RP11-15G8.1, RP11-270M14.1, RP11-286N22.8, RP11-2I17.1, RP11-307A17.2, RP11-339B9.1, RP11-354K4.1, RP11-365F18.3, RP11-44D5.1, RP11-484L7.2, RP11-566K19.12, RP11-570L14.1, RP11-586D19.1, RP11-648O15.1, RP5-1000K24.2, RPAIN, RPL29P25,
RPP14, RPS6KA5, RPS6P20, SBF2, SCIMP, SCLY, SCRG1, SGK3, SH2D3A, SHE, SHISA9, SHOX, SLC25A16, SLC25A41, SLC26A8, SLC27A5, SLC35E3, SLC36A2, SLC52A1, SLC60A2, SLC9A4, SPACA6, SPC25, SPINK9, SPIRE2,
SPRYD4, SRGAP1, SSTR2, SULT1C2, SUZ12P1, TBC1D8B, TCEANC2, TCF23, TERB1, TLCD2, TMC7, TMEM105, TMEM116, TMEM120B, TMEM145, TMEM192, TMEM213, TMEM266, TOGARAM2, TRIM72, TRIM73, TSLIG3C, UBXN2A, USHBP1, USP8,
WDPCP, WNT9B, XKR9, XPNPEP3, XXBAC-BCX105G6.12, YIPF4, YWHAQP5, ZBTB25, ZBTB8A, ZBTB8B, ZC3H8, ZDHHC24, ZKSCAN3, ZNF169, ZNF26, ZNF273, ZNF320, ZNF347, ZNF382, ZNF383, ZNF396, ZNF419, ZNF431, ZNF445, ZNF506,
ZNF527, ZNF554, ZNF556, ZNF583, ZNF665, ZNF674, ZNF70, ZNF713, ZNF716, ZNF726, ZNF766, ZNF774, ZNF785, ZNF788P, ZNF791, ZNF793, ZNF8, ZNF814, ZNF829, ZNF835, ZNF844, ZNF850, ZNF891, ZNF99
